Set: Beclomethasone
Species: Homo sapiens
Database: Harmonizome dataset CTD Gene-Chemical Interactions
Description: A 17alpha-hydroxy steroid that is prednisolone in which the hydrogens at the 9alpha and 16beta positions are substituted by a chlorine and a methyl group, respectively. (Chemical Entities of Biological Interest Ontology, CHEBI_3001)
Link: http://ctdbase.org/detail.go?type=chem&acc=D001507
Set type: chemical
Association: gene-chemical associations by manual literature curation
Measurement: association by literature curation

Genes (50):
- ABCB1 (ATP binding cassette subfamily B member 1)
- ABCG2 (ATP binding cassette subfamily G member 2 (JR blood group))
- ACP5 (acid phosphatase 5, tartrate resistant)
- BGLAP (bone gamma-carboxyglutamate protein)
- CASP9 (caspase 9)
- CAT (catalase)
- CCL11 (C-C motif chemokine ligand 11)
- CCL2 (C-C motif chemokine ligand 2)
- CCL3 (C-C motif chemokine ligand 3)
- CCL4 (C-C motif chemokine ligand 4)
- CCL5 (C-C motif chemokine ligand 5)
- CD44 (CD44 molecule (IN blood group))
- CSF2 (colony stimulating factor 2)
- CXCL10 (C-X-C motif chemokine ligand 10)
- CXCL8 (C-X-C motif chemokine ligand 8)
- EPX (eosinophil peroxidase)
- FCER1G (Fc epsilon receptor Ig)
- FGF2 (fibroblast growth factor 2)
- FN1 (fibronectin 1)
- FOS (Fos proto-oncogene, AP-1 transcription factor subunit)
- GGT5 (gamma-glutamyltransferase 5)
- HSD11B2 (hydroxysteroid 11-beta dehydrogenase 2)
- ICAM1 (intercellular adhesion molecule 1)
- IL10 (interleukin 10)
- IL13 (interleukin 13)
- IL1B (interleukin 1 beta)
- IL1RN (interleukin 1 receptor antagonist)
- IL2RA (interleukin 2 receptor subunit alpha)
- IL3 (interleukin 3)
- IL4 (interleukin 4)
- IL5 (interleukin 5)
- IL6 (interleukin 6)
- LTF (lactotransferrin)
- MMP2 (matrix metallopeptidase 2)
- MMP9 (matrix metallopeptidase 9)
- NOS2 (nitric oxide synthase 2)
- NR1I2 (nuclear receptor subfamily 1 group I member 2)
- NR3C1 (nuclear receptor subfamily 3 group C member 1)
- NR3C2 (nuclear receptor subfamily 3 group C member 2)
- PLA2G4A (phospholipase A2 group IVA)
- PPP1R14A (protein phosphatase 1 regulatory inhibitor subunit 14A)
- RHOA (ras homolog family member A)
- RNASE2 (ribonuclease A family member 2)
- RNASE3 (ribonuclease A family member 3)
- SLC22A2 (solute carrier family 22 member 2)
- THY1 (Thy-1 cell surface antigen)
- TIMP1 (TIMP metallopeptidase inhibitor 1)
- TNF (tumor necrosis factor)
- VCAM1 (vascular cell adhesion molecule 1)
- VEGFA (vascular endothelial growth factor A)
